increased rDNA intergenic repeat RNA level
Schizosaccharomyces pombe, PomBase single-locus phenotype annotations

A cell phenotype in which the amount of RNA derived from rDNA intergenic repeat regions is higher than normal.

Identifier: FYPO:0008150
Synonyms: increased transcript level at rDNA intergenic region
Parent terms: is a increased non functional ncRNA level

Genes whose perturbation gives this phenotype (1):
- asf1 (histone H3-H4 chaperone Asf1): asf1-1 (amino_acid_mutation, Not assayed or wild type, transcript expression level) PMID:21211723
